# histone H4K16ac reader activity

Organism: Aspergillus nidulans FGSC A4
Source: Gene Ontology annotations
Aspect: molecular function
Evidence codes: IEA electronic annotation

A histone reader that recognizes a histone H4 acetylated at lysine 16.

Genes annotated directly (1):
- gcnE (histone acetyltransferase GCN5): enables, IEA

Identifier: GO:0140046
Parent terms: is a histone H4 reader activity
